# pedal ganglion

Organism: Homo sapiens
Source: Harmonizome dataset TISSUES Text-mining Tissue Protein Expression Evidence Scores
Set type: tissue
Association: protein-tissue associations from automated text-mining of biomedical literature
Measurement: association by text-mining

The pedal ganglia mainly are necessary for coordination of locomotion of a snail. (BRENDA Tissue and Enzyme Source Ontology, BTO_0001012)

Genes (19):
DRGX, NDUFA9, POR, CDK20, SCN10A, KRT86, LHX3, NPS, MN1, PDSS1, ISL1, MGAM, ACHE, MNX1, TH, GNRH1, TAC1, CNR1, BCHE
